Relations of Homo sapiens MAN1C1 in MSigDB transcription factor motif sets, through Pathway Commons

MAN1C1 has its expression controlled by PAX4; PAX8; REPIN1; TFAP2C; TFDP1; UBP1.